Organism: Caenorhabditis elegans
Source: Alliance of Genome Resources disease annotations
Evidence codes: IEA electronic annotation

Associated genes (45):
- zmp-5 (Peptidase metallopeptidase domain-containing protein): implicated via orthology, IEA based on MMP2 (Hsa)
- ssu-1 (Sulfotransferase ssu-1): implicated via orthology, IEA based on SULT1A1 (Hsa)
- egl-17 (uncharacterized protein): marker via orthology, IEA based on FGF8 (Hsa)
- bir-2 (Baculoviral IAP repeat-containing protein bir-2): marker via orthology, IEA based on BIRC5 (Hsa)
- cki-1 (Cyclin-dependent kinase inhibitor 1): marker via orthology, IEA based on CDKN1B (Hsa)
- cua-1 (P-type Cu(+) transporter): marker via orthology, IEA based on ATP7B (Hsa)
- cye-1 (G1/S-specific cyclin-E): marker via orthology, IEA based on CCNE1 (Hsa)
- ver-4 (Tyrosine-protein kinase receptor ver-4): marker via orthology, IEA based on FLT1 (Hsa), KDR (Hsa) | implicated via orthology, IEA based on FLT1 (Hsa)
- cki-2 (Cyclin-dependent kinase inhibitor domain-containing protein): marker via orthology, IEA based on CDKN1A (Hsa); IEA based on CDKN1B (Hsa)
- F49B2.6 (Aminopeptidase): marker via orthology, IEA based on LNPEP (Hsa)
- xpd-1 (General transcription and DNA repair factor IIH helicase subunit XPD): implicated via orthology, IEA based on ERCC2 (Hsa)
- rsp-3 (putative splicing factor, arginine/serine-rich 3): marker via orthology, IEA based on SRSF1 (Hsa)
- hmp-2 (Armadillo/beta-catenin-like repeat protein;Beta-catenin-like protein hmp-2): marker via orthology, IEA based on CTNNB1 (Hsa)
- let-60 (Ras protein let-60): marker via orthology, IEA based on HRAS (Hsa) | implicated via orthology, IEA based on KRAS (Hsa)
- pak-1 (Serine/threonine-protein kinase pak-1): implicated via orthology, IEA based on PAK1 (Hsa)
- cyd-1 (G1/S-specific cyclin-D): implicated via orthology, IEA based on CCND2 (Hsa)
- ver-3 (Tyrosine-protein kinase receptor ver-3): marker via orthology, IEA based on FLT1 (Hsa), KDR (Hsa) | implicated via orthology, IEA based on FLT1 (Hsa)
- let-23 (Receptor tyrosine-protein kinase let-23;receptor protein-tyrosine kinase): marker via orthology, IEA based on ERBB3 (Hsa); IEA based on EGFR (Hsa), ERBB2 (Hsa), ERBB3 (Hsa), ERBB4 (Hsa); IEA based on EGFR (Hsa)
- patr-1 (Protein PAT1 homolog 1): implicated via orthology, IEA based on Patl2 (Mmu)
- sta-1 (Signal transducer and activator of transcription 1): marker via orthology, IEA based on STAT3 (Hsa)
- chk-2 (Serine/threonine-protein kinase chk-2): implicated via orthology, IEA based on CHEK2 (Hsa)
- C36B7.2 (Protein kinase domain-containing protein): marker via orthology, IEA based on CDK2 (Hsa) | implicated via orthology, IEA based on CDK2 (Hsa)
- dog-1 (Helicase ATP-binding domain-containing protein): implicated via orthology, IEA based on BRIP1 (Hsa)
- hda-1 (Histone deacetylase 1): marker via orthology, IEA based on HDAC1 (Hsa), HDAC2 (Hsa)
- lin-45 (Raf homolog serine/threonine-protein kinase): implicated via orthology, IEA based on BRAF (Hsa)
- gsk-3 (Glycogen synthase kinase-3): marker via orthology, IEA based on GSK3B (Hsa)
- cri-2 (Putative metalloproteinase inhibitor tag-225): marker via orthology, IEA based on TIMP3 (Hsa)
- cdk-4 (Cyclin-dependent kinase 4 homolog): marker via orthology, IEA based on CDK4 (Hsa)
- top-2 (DNA topoisomerase 2 top-2): marker via orthology, IEA based on TOP2A (Hsa)
- msh-2 (DNA mismatch repair proteins mutS family domain-containing protein): marker via orthology, IEA based on MSH2 (Hsa)
- trt-1 (Telomerase reverse transcriptase): marker via orthology, IEA based on TERT (Hsa)
- hda-3 (Histone deacetylase): marker via orthology, IEA based on HDAC1 (Hsa), HDAC2 (Hsa)
- bir-1 (Chromosomal passenger complex protein bir-1): marker via orthology, IEA based on BIRC5 (Hsa)
- egl-15 (Myoblast growth factor receptor egl-15;receptor protein-tyrosine kinase): marker via orthology, IEA based on FGFR2 (Hsa)
- hmp-1 (Alpha-catenin-like protein hmp-1;Vinculin): marker via orthology, IEA based on CTNNA1 (Hsa)
- ced-9 (Apoptosis regulator ced-9): marker via orthology, IEA based on BCL2 (Hsa) | implicated via orthology, IEA based on BCL2L1 (Hsa)
- chkr-2 (non-specific serine/threonine protein kinase): implicated via orthology, IEA based on CHEK2 (Hsa)
- skpt-1 (F-box domain-containing protein): marker via orthology, IEA based on SKP2 (Hsa)
- phb-1 (Mitochondrial prohibitin complex protein 1): implicated via orthology, IEA based on PHB1 (Hsa)
- tag-68 (Mothers against decapentaplegic homolog): implicated via orthology, IEA based on SMAD6 (Hsa), SMAD7 (Hsa)
- ver-1 (Protein ver-1): implicated via orthology, IEA based on FLT1 (Hsa) | marker via orthology, IEA based on PDGFRA (Hsa); IEA based on FLT1 (Hsa), KDR (Hsa), PDGFRA (Hsa)
- mek-2 (Dual specificity mitogen-activated protein kinase kinase mek-2): marker via orthology, IEA based on Map2k1 (Rno) | implicated via orthology, IEA based on MAP2K1 (Hsa), MAP2K2 (Hsa)
- pde-4 (Phosphodiesterase;putative 3',5'-cyclic-AMP phosphodiesterase pde-4): marker via orthology, IEA based on Pde4d (Rno)
- fshr-1 (G-protein coupled receptors family 1 profile domain-containing protein): marker via orthology, IEA based on LHCGR (Hsa) | implicated via orthology, IEA based on FSHR (Hsa)
- F59F5.3 (Protein kinase domain-containing protein): marker via orthology, IEA based on PDGFRB (Hsa); IEA based on KIT (Hsa)

Further genes annotated to more specific terms (235):
aars-1, abt-2, age-1, agt-1, air-2, akt-1, akt-2, apr-1, aspm-1, atp-2, bbs-9, ben-1, bnc-1, brc-1, brd-1, C07D8.6, C25G4.2, C32D5.12, C56G3.2, cas-1, cas-2, cat-2, cav-1, cav-2, cbs-1,
cbs-2, cdc-48.1, cdc-48.2, ced-2, ced-3, ceh-33, ceh-34, chil-11, chil-13, chil-15, chil-17, chil-18, chil-2, chil-23, chil-24, chil-8, cht-1, clpr-1, clpr-3, clpr-4, cox-15, crn-3, crt-1, csb-1, ctbp-1,
cyb-1, cyb-2.1, cyb-2.2, cyk-1, cyp-29A3, cyp-29A4, cyp-44A1, daf-12, daf-16, daf-18, dbl-1, ddr-2, dis-3, dmd-4, dop-2, dop-4, dys-1, eef-1A.1, eef-1A.2, eif-2Balpha, eif-2Bbeta, eif-2Bdelta, eif-2Bepsilon, eif-2Bgamma, ercc-1,
ets-4, exc-15, exo-1, exo-3, F11E6.8, F21G4.1, F30F8.9, F40A3.3, F43E2.11, F53H4.6, F56A4.3, F56A4.4, ftt-2, fubl-1, fubl-2, fubl-3, fubl-4, gpx-3, gpx-4, gpx-5, gst-1, gst-10, gst-23, gst-25, gst-41,
hda-2, helq-1, hif-1, him-14, hmg-11, hmgr-1, hum-8, kin-32, lad-2, let-526, let-756, lip-1, mec-7, mel-32, mkk-4, mlh-1, mlt-11, mre-11, mrp-6, mrpl-50, mrps-22, msh-5, msh-6, mtch-1, nasp-1,
nasp-2, ncam-1, ndk-1, nex-2, nhr-114, nhr-25, nhr-48, npp-5, ost-1, par-4, par-5, pat-2, pat-4, pdr-1, pes-1, pfs-2, pgp-1, pgp-12, pgp-14, pgp-2, pgp-3, pgp-4, pgp-5, pgp-6, pgp-7,
pgp-8, pgp-9, picd-1, piit-1, pkc-2, pkc-3, plk-1, plk-2, plk-3, pms-2, pole-1, polg-1, pop-1, prg-1, R02F2.1, rad-51, rfs-1, rho-1, rig-5, rme-2, rnt-1, rpc-25, rsf-1, rsp-6, scav-1,
scav-3, scav-4, scav-5, scav-6, scc-3, sek-1, sek-6, sem-4, ser-5, set-16, sgk-1, sma-2, sma-4, sma-6, sod-2, sod-3, sox-4, spe-15, srp-2, srp-6, srp-7, srp-8, strl-1, svh-5, sws-1,
swsn-9, T15B7.1, tag-290, tbb-1, tbb-2, tbb-4, tbx-2, tcab-1, tig-2, toe-4, try-1, tsg-101, tsp-5, tsp-6, tsp-8, ubc-9, ugt-37, ugt-39, ugt-40, ugt-41, ugt-42, ugt-52, ugt-61, ugt-62, unc-104,
unc-112, wrk-1, Y32F6B.1, Y39G8B.2, Y45G12C.3, Y55F3BR.2, Y57G11A.5, yap-1, ZK154.4, zmp-6

Disease: ovarian disease
A female reproductive system disease that is located in the ovary.
Identifier: DOID:1100
Synonyms: ovarian diseases
Parent terms: is a gonadal disease; is a Adnexal Diseases
Child terms with annotated genes: leukoencephalopathy with vanishing white matter (5); progressive leukoencephalopathy with ovarian failure (1); acromesomelic dysplasia 3 (1); ovarian dysfunction (37); ovarian cyst (33); ovarian hyperstimulation syndrome (9); Ovarian Neoplasms (181); Primary Ovarian Failure (37)
